Organism: Homo sapiens
Source: Harmonizome dataset Pathway Commons Protein-Protein Interactions
Set type: interacting protein
Association: protein-protein associations from low-throughput or high-throughput protein-protein interaction data
Measurement: association by data aggregation

Genes (20):
RHOF, RHOT2, RHOG, RHOBTB2, RHOJ, RHOD, CACNA1A, RHOU, RHOBTB1, AKT1, RHOV, RHOH, RHOQ, RAC2, RHOB, RHOA, RAC3, RHOC, CDC42, RHOT1

Gene list: ARHGAP22
Rho GTPase activating protein 22. This gene encodes a member of the GTPase activating protein family which activates a GTPase belonging to the RAS superfamily of small GTP-binding proteins. The encoded protein is insulin-responsive, is dependent on the kinase Akt and requires the Akt-dependent 14-3-3 binding protein which binds sequentially to two serine residues. The result of these interactions is regulation of cell motility. Multiple transcript variants encoding different isoforms have been found for this gene. [provided by RefSeq, Dec 2011] (NCBI Entrez Gene Database, 58504)
Link: http://www.ncbi.nlm.nih.gov/gene/58504
